# HP_POOR_WOUND_HEALING

Organism: Homo sapiens
Source: MSigDB 2026.2.Hs, Human Phenotype Ontology

Poor wound healing. A reduced ability to heal cutaneous wounds. [https://orcid.org/0000-0002-0736-9199]

Members (56):
SPTLC1, TP53, DPP9, USP8, BRAF, RAC2, F8, ATL1, LMNA, TNXB, NR3C1, SERPINE1, AIP, CEP104, GJA1, ELN, AEBP1, COL12A1, ZNF469, ADAMTS2, PRDM5, COL1A2, PORCN, NTRK1, COL5A1,
SPTLC2, ZEB2, C1R, CFH, NRAS, PLOD1, F13A1, BGN, CDH23, ARPC5, CD46, SEC61A1, NGF, EMILIN1, COL5A2, DDR2, ATL3, ITGB2, ALK, F13B, DSE, COL1A1, FBLN5, SCN11A, CFI,
USP48, HELLPAR, C1S, ATRX, RAF1, SOX5

Exact source: HP:0001058
